GO0005319 lipid transporter activity
Homo sapiens, miEAA, miRWalk GO mature

microRNAs (9):
hsa-miR-330-5p, hsa-miR-1-3p, hsa-miR-181a-5p, hsa-miR-133a-3p, hsa-miR-30a-5p, hsa-miR-324-5p, hsa-miR-16-5p, hsa-miR-124-3p, hsa-miR-26b-5p
